# decreased alcohol dehydrogenase activity

Organism: Schizosaccharomyces pombe
Source: PomBase single-locus phenotype annotations

A molecular function phenotype in which the observed rate of alcohol dehydrogenase activity is decreased.

Genes whose perturbation gives this phenotype (2):
- adh1 (alcohol dehydrogenase Adh1): adh1delta (deletion, Enzyme assay data) PMID:15040954
- adh4 (alcohol dehydrogenase Adh4): adh4delta (deletion, Enzyme assay data) PMID:15040954

Identifier: FYPO:0003734
Synonyms: decreased alcohol dehydrogenase (NAD) activity; reduced alcohol dehydrogenase activity
Parent terms: is a decreased catalytic activity; is a abnormal alcohol dehydrogenase activity
